Unilateral multicystic dysplastic kidney
Homo sapiens, Orphanet rare diseases and associated genes

A rare form of multicystic dysplastic kidney (MCDK), a congenital anomaly of the kidney and urinary tract (CAKUT), in which one kidney is large, distended by multiple cysts, and non-functional.

Identifier: ORPHA:97363
Parent terms: is a Multicystic dysplastic kidney

Associated genes (1):
- HNF1B (HNF1 homeobox B): disease-causing germline mutation(s), PMID:20155289 PMID:23725647
